Organism: Xenopus laevis
Source: Gene Ontology annotations
Aspect: biological process
Evidence codes: IEA electronic annotation

Genes annotated directly (2):
- ncmap.L (non-compact myelin associated protein L homeolog): acts upstream of or within, IEA
- ncmap.S (non-compact myelin associated protein S homeolog): acts upstream of or within, IEA

Further genes annotated to more specific terms (2):
rnf10.S tmem98.L

GO term: regulation of myelination
Any process that modulates the frequency, rate or extent of the formation of a myelin sheath around nerve axons.
Identifier: GO:0031641
Parent terms: is a regulation of cellular process; is a regulation of nervous system development
Regulates: regulates myelination
Child terms with annotated genes: negative regulation of myelination (1); positive regulation of myelination (1)
